Gene list: Excitatory Synapse Assembly (GO:1904861)
Species: Homo sapiens
Database: Enrichr library GO Biological Process 2026
Set type: genes annotated to a Gene Ontology biological process
Resource: http://www.geneontology.org/

Genes (14):
ADGRL2 ADGRL3 CLSTN3 GRID2 LRRC4 NLGN1 PLXNB2 PTEN RELN SHANK3 SRGAP2 SRGAP2C WNT5A WNT7A
